Organism: Homo sapiens
Source: ChEA3 tissue library, all tissues
Content: genes co-expressed with the factor in samples of this tissue

Co-expressed genes (300):
ISL2, MRPS12, CHCHD10, HMX1, TBX1, TRIP6, RPL27, PSENEN, SRM, CLPP, DCXR, DDX54, COMTD1, CDC34, HSPBP1, PRR7, LRRC61, CTD-2574D22.6, STRA13, NAA10, CCDC106, GIPC1, DNPH1, ELP5, TMEM250,
SPOUT1, NME2, CDKN2A, RP11-425L10.1, RP11-613F22.7, TMEM52B, GAL, NKX2-5, SLC33A2, NDUFS5P3, SENP3, GATD3, MRPS24, WDR18, CILP2, POP7, NDUFAF8, NDUFS8, H2AX, AKT1S1, PPP1R14B, TOMM40, ADCK2, HES4, NPM3,
CDT1, NELFB, GALK1, SIVA1, EEF1B2P6, PNMA6A, RPL23A, SNRPA, MEA1, MZT2B, MRPL12, RPUSD1, RPS28P7, SLC25A1, NAXE, HSD17B10, RPS19BP1, TMEM161A, CH507-9B2.4, PRMT7, ADRM1, MRPS34, SLC25A10, BOLA2B, CYC1,
MTND1P23, INO80E, POLD2, RPL12P47, RAC3, NCLN, C1QBP, TLX3, SIGMAR1, PKMYT1, RBM42, WDR77, CBY2, THAP7, TAF10, IRAK1, NME3, ATAD3A, RHOV, THAP5P1, RRP1, CEP170B, TACO1, HOXC9, SF3A2,
GPS1, DPH2, TYSND1, ZNF784, AURKAIP1, RANBP1, UBE2S, ELAC2, RP11-110J1.2, BORCS6, TP53, CRYGD, PRPF19, PROSER2, RNASEH2C, RAB5C, ECI1, DBNDD1, GFER, RPS5, RPS10, RP11-277B15.1, MRPL38, CCT5P2, TMEM223,
BCAT2, PUSL1, SAMD11, CDC20, ZNF598, ZNF296, WDR5, ATP5MC1, PLP2, AHCY, U40455.1, MIF, PHLDA2, RNF126, NDUFAF3, RP11-889L3.4, SF3B5, MLST8, PPP1R35, EIF5A, NENF, CTU1, GYS1, CDC42EP1, UBE2M,
MRPS2, UBTD1, HOXD11, CCDC85B, HMG20B, ZNF580, SNRPA1, SLC6A16, HOXA11, IMPDH1, FDX2, PRELID1, CCHCR1, RPL18, PPAN, ZNF358, LRP3, NOC4L, ZMYND19, TMEM132E, CKB, PES1, UQCC6, RITA1, JTB,
SMO, TMEM253, SF3B4, RPS4XP9, SOWAHA, UFSP1, KCTD17, RP11-192C21.1, BYSL, MYBL2, LSR, TST, RP11-734E19.1, SDHAF1, MCRS1, RPL8, SDSL, POLR2F, PRCC, AHSA1, TIMM50, CDK16, THEM6, TUBB4B, SPR,
AC009517.2, PKN3, DHX37, RPS17, RHOD, PGAM5, TRAP1, AF277315.13, NRARP, NXPH4, ZNF703, RNASEK, RP11-242C24.2, RPS2, RPL15P21, RPL10, HOXC13, PDCD2, CLN6, ADRA2C, SARS2, RPS15, KDELR1, LYLDT1, PRR22,
C19orf47, TSSC4, DHX30, LAGE3, CCT7, CTDNEP1, LRRC59, STUB1, TMEM185B, KLF16, RUVBL2, POLR2E, TTLL12, DDX49, APRT, PTGES2, DNAAF3, GADD45GIP1, CHERP, KRT18P28, NUBP2, MRPS16, HOXC4, C19orf81, MRPL52,
ZNF219, SCYL1, RP11-570P14.1, MRPL4, PSMD8, NDUFB10, CDC45, CCDC86, CLUH, TRIP13, C1orf122, LRRIQ3, IRX6, SLX1A, FBXL19, CCNQ, EIF4EBP1, PTBP1, JMJD8, NDUFS6, TK1, PWP2, E2F1, ENTREP3, EIF3I,
CTU2, NACAP8, HOXA1, FOXC1, RP3-425P12.4, JAG2, RP11-1029M24.1, TROAP, LMNB2, MRPL37, SLC27A4, ZNF787, RFXANK, SNRPB, ZNRD2, EMC3-AS1, ANTKMT, SAC3D1, YDJC, NOC2L, CAPN15, AC008065.1, IPO4, SMPD4, INAFM1

Transcription factor: NKX2-8 (NK2 homeobox 8)
